IL6ST (Homo sapiens): relations recorded in MSigDB transcription factor motif sets

IL6ST has its expression controlled by FOXF2; FOXO1; FOXO4; HSF1; NFIL3; RELA; SP1; TEAD1.